Compound: RO-054520
Species: Homo sapiens
Database: Probes & Drugs

Targets (17):
- CCKAR (cholecystokinin A receptor): biochemical pActivity 4.38
- GABRA1 (gamma-aminobutyric acid type A receptor subunit alpha1): biochemical pActivity 7.62
- GABRA2 (gamma-aminobutyric acid type A receptor subunit alpha2): biochemical pActivity 7.62
- GABRA3 (gamma-aminobutyric acid type A receptor subunit alpha3): biochemical pActivity 7.62
- GABRA4 (gamma-aminobutyric acid type A receptor subunit alpha4): biochemical pActivity 7.62
- GABRA5 (gamma-aminobutyric acid type A receptor subunit alpha5): biochemical pActivity 7.62
- GABRA6 (gamma-aminobutyric acid type A receptor subunit alpha6): biochemical pActivity 7.62
- GABRB1 (gamma-aminobutyric acid type A receptor subunit beta1): biochemical pActivity 7.62
- GABRB2 (gamma-aminobutyric acid type A receptor subunit beta2): biochemical pActivity 7.62
- GABRB3 (gamma-aminobutyric acid type A receptor subunit beta3): biochemical pActivity 7.62
- GABRD (gamma-aminobutyric acid type A receptor subunit delta): biochemical pActivity 7.62
- GABRE (gamma-aminobutyric acid type A receptor subunit epsilon): biochemical pActivity 7.62
- GABRG1 (gamma-aminobutyric acid type A receptor subunit gamma1): biochemical pActivity 7.62
- GABRG2 (gamma-aminobutyric acid type A receptor subunit gamma2): biochemical pActivity 7.62
- GABRG3 (gamma-aminobutyric acid type A receptor subunit gamma3): biochemical pActivity 7.62
- GABRP (gamma-aminobutyric acid type A receptor subunit pi): biochemical pActivity 7.62
- GABRQ (gamma-aminobutyric acid type A receptor subunit theta): biochemical pActivity 7.62
